Disease: varicose veins
Species: Mus musculus
Database: Alliance of Genome Resources disease annotations
Description: A vein disease that is characterized by swollen, twisted veins visible just under the surface of the skin.
Identifier: DOID:799
Synonyms: varices; varicose disease; varicose vein; varix; venous ectasia; venous varices
Parent terms: is a vein disease
Child terms with annotated genes: pelvic varices (9)
Evidence codes: IEA electronic annotation

Associated genes (14):
- Mmp1b (matrix metallopeptidase 1b (interstitial collagenase)): implicated via orthology, IEA based on MMP1 (Hsa)
- Esr1 (estrogen receptor 1 (alpha)): implicated via orthology, IEA based on ESR1 (Hsa)
- Esr2 (estrogen receptor 2 (beta)): implicated via orthology, IEA based on ESR2 (Hsa)
- Mmp1a (matrix metallopeptidase 1a (interstitial collagenase)): implicated via orthology, IEA based on MMP1 (Hsa)
- Dll4 (delta like canonical Notch ligand 4): marker via orthology, IEA based on DLL4 (Hsa)
- Lepr (leptin receptor): marker via orthology, IEA based on LEPR (Hsa)
- Mbl2 (mannose-binding lectin (protein C) 2): marker via orthology, IEA based on MBL2 (Hsa)
- Lum (lumican): marker via orthology, IEA based on LUM (Hsa)
- Mmp9 (matrix metallopeptidase 9): implicated via orthology, IEA based on MMP9 (Hsa)
- Pecam1 (platelet/endothelial cell adhesion molecule 1): marker via orthology, IEA based on PECAM1 (Hsa)
- Hfe (homeostatic iron regulator): implicated via orthology, IEA based on HFE (Hsa)
- Efnb2 (ephrin B2): marker via orthology, IEA based on EFNB2 (Hsa)
- Hey2 (hairy/enhancer-of-split related with YRPW motif 2): marker via orthology, IEA based on HEY2 (Hsa)
- Vim (vimentin): marker via orthology, IEA based on VIM (Hsa)

Further genes annotated to more specific terms (9):
Casp9, Fas, Hif1a, Hmox1, Hsp90aa1, Hspd1, Il1a, Il1b, Pdcd10
